Cell type: B cell, Stomach, Gastric Cancer
Species: Mus musculus
Database: CellMarker 2.0
Cell Ontology: CL:0000236
Papers: The Inhibitor of Apoptosis Protein Livin Confers Resistance to Fas-Mediated Immune Cytotoxicity in Refractory Lymphoma. Cancer research 2020 (PMID 32928920)
Tissue: Stomach
Condition: Gastric Cancer

Marker genes (2):
- Fas (Fas cell surface death receptor): experiment (PMID 32928920)
- GL7: experiment (PMID 32928920)
